Relations of Homo sapiens DPH2 in curated interaction databases, through Pathway Commons

DPH2 interacts with BAG1 (BioGRID) [PMID 33961781]; BAG2 (BioGRID) [PMID 33961781]; BAG3 (BioGRID) [PMID 23824909]; CAP1 (BioGRID) [PMID 26344197]; CDA (BioGRID) [PMID 26344197]; COLEC12 (IntAct/BioGRID) [PMID 28514442, 33961781]; CRYGA (BioGRID) [PMID 32296183]; DNAJC24 (BioGRID) [PMID 33957083]; DPH1 (BioGRID) [PMID 26344197, 35271311]; DPH3 (IntAct/BioGRID) [PMID 28514442, 33961781]; DPYSL2 (BioGRID) [PMID 26344197]; EEF2 (BioGRID) [PMID 26344197]; F2 (BIND) [PMID 8136362]; FAM219B (IntAct/BioGRID) [PMID 26186194, 28514442, 33961781]; FARS2 (IntAct/BioGRID) [PMID 32296183]; FDPS (BioGRID) [PMID 26344197]; GNA11 (BioGRID) [PMID 35831314]; HNF4A (BIND) [PMID 14988562]; HSPA1A (BioGRID) [PMID 33961781]; HSPA1B (BioGRID) [PMID 33961781]; HSPA7 (BioGRID) [PMID 33961781]; HSPA8 (IntAct/BioGRID) [PMID 29568061, 33961781]; HSPBP1 (IntAct/BioGRID) [PMID 28514442, 33961781]; ICAM4 (BioGRID) [PMID 33961781]; IL17A (IntAct/BioGRID) [PMID 25416956].
DPH2 interacts with IL17B (BioGRID) [PMID 33961781]; MAGOH (IntAct/BioGRID) [PMID 32296183]; MID1IP1 (BioGRID) [PMID 33961781]; MISP (IntAct/BioGRID) [PMID 32296183]; MMS19 (BioGRID) [PMID 22678362]; NADK2 (BioGRID) [PMID 35831314]; NEK6 (IntAct/BioGRID) [PMID 32296183]; NHERF2 (BioGRID) [PMID 33961781]; RBFOX2 (IntAct/BioGRID) [PMID 26186194, 28514442, 33961781]; RGS20 (IntAct/BioGRID) [PMID 28514442, 33961781]; RIGI (BioGRID) [PMID 35831314]; RPRD1A (BioGRID) [PMID 26344197]; RTCB (BioGRID) [PMID 26344197]; SNU13 (BioGRID) [PMID 26344197]; STIM2 (BioGRID) [PMID 33961781]; SULT4A1 (BioGRID) [PMID 26186194]; TNK2 (IntAct/BioGRID) [PMID 32296183]; TOP3B (BioGRID) [PMID 35748872]; TRIM67 (BioGRID) [PMID 36215168]; TSG101 (BioGRID) [PMID 26344197]; WIPI2 (IntAct/BioGRID) [PMID 26186194, 28514442, 33961781]; YTHDC1 (BioGRID) [PMID 34048709]; ZC2HC1B (BioGRID) [PMID 33961781].
DPH2 is affected by tetra-mu3-sulfido-tetrairon (IntAct) [PMID 14681455, 30877278, 31463593].
DPH2 is in a complex with DPH1 (IntAct) [PMID 14681455, 30877278, 31463593].